GO term: COPII-coated vesicle budding
Species: Saccharomyces cerevisiae S288C
Database: Gene Ontology annotations
Description: The evagination of an endoplasmic reticulum membrane, resulting in formation of a COPII-coated vesicle.
Identifier: GO:0090114
Parent terms: is a vesicle budding from membrane; part of endoplasmic reticulum to Golgi vesicle-mediated transport
Child terms with annotated genes: COPII vesicle coat assembly (6); COPII-coated vesicle cargo loading (7)
Aspect: biological process
Evidence codes: IBA biological aspect of ancestor; IDA direct assay; IEA electronic annotation; IGI genetic interaction; IMP mutant phenotype

Genes annotated directly (5):
- SEC13 (GTPase-activating protein SEC13): involved in, IMP PMID:8223424; IMP PMID:8432727; IBA
- SEC23 (GTPase-activating protein SEC23): involved in, IEA
- SEC31 (Sec31p): involved in, IMP PMID:12475940; IDA PMID:8223424
- SHR3 (Shr3p): involved in, IGI with SEC13 PMID:10564255
- YPT1 (Rab family GTPase YPT1): involved in, IMP PMID:15689495

Further genes annotated to more specific terms (10):
- SFB2 (COPII subunit SFB2)
- SAR1 (Arf family GTPase SAR1)
- SED4 (GTPase-activating protein SED4)
- SEC16 (COPII coat assembly protein SEC16)
- SFB3 (Sfb3p)
- SVP26 (Svp26p)
- SEC12 (Sar family guanine nucleotide exchange factor SEC12)
- PEF1 (Pef1p)
- SEC24 (COPII subunit SEC24)
- NEL1 (GTPase-activating protein NEL1)
